Organism: Homo sapiens
Source: Harmonizome dataset GO Biological Process Annotations
Set type: biological process
Association: gene-biological process associations from curated gene annotations
Measurement: association by literature curation

Genes (10):
- ADGRF5 (adhesion G protein-coupled receptor F5)
- LPCAT1 (lysophosphatidylcholine acyltransferase 1)
- NAPSA (napsin A aspartic peptidase)
- EPAS1 (endothelial PAS domain protein 1)
- CTSH (cathepsin H)
- PTHLH (parathyroid hormone like hormone)
- KDR (kinase insert domain receptor)
- VEGFA (vascular endothelial growth factor A)
- ABCA12 (ATP binding cassette subfamily A member 12)
- SFTPD (surfactant protein D)

Gene set: surfactant homeostasis
Any process involved in the maintenance of a steady-state level of the surface-active lipoprotein mixture which coats the alveoli. (Gene Ontology, GO_0043129)
Link: http://amigo.geneontology.org/amigo/term/GO:0043129
